Organism: Arabidopsis thaliana
Source: Gene Ontology annotations
Aspect: molecular function
Evidence codes: IBA biological aspect of ancestor; IDA direct assay; IPI physical interaction

Genes annotated directly (3):
- GRF8: enables, IPI with AT2G41980, ATG13, SINAT2 PMID:36053201
- AT5G27920 (F-box family protein): enables, IDA PMID:33528836
- GRF6: enables, IPI with AT2G41980, ATG13 PMID:36053201

Genes annotated directly: enables, IBA (25):
- AFB2 (auxin signaling F-box 2)
- AFB3 (auxin signaling F-box 3)
- AFB4 (RNI-like superfamily protein)
- AFB5 (auxin F-box protein 5)
- AT1G04140 (Transducin family protein / WD-40 repeat family protein)
- AT1G19750 (Transducin/WD40 repeat-like superfamily protein)
- AT4G02733 (F-box family protein)
- AT4G02735 (F-box SKIP17-like protein)
- AT4G02740 (F-box/RNI-like superfamily protein)
- AT4G02760 (RNI-like superfamily protein)
- AT4G30640 (RNI-like superfamily protein)
- AT5G04010 (F-box family protein)
- AT5G06830 (uncharacterized protein)
- AT5G43930 (Transducin family protein / WD-40 repeat family protein)
- AT5G63520 (F-box/LRR protein)
- AT5G67140 (F-box/RNI-like superfamily protein)
- ATCSA-1 (Transducin/WD40 repeat-like superfamily protein)
- COI1 (RNI-like superfamily protein)
- DET1 (light-mediated development protein 1 / deetiolated1 (DET1))
- FBP7 (F-box protein 7)
- FBW2 (F-BOX WITH WD-40 2)
- GRH1 (GRR1-like protein 1)
- SKIP1 (SKP1 interacting partner 1)
- SLY1 (F-box family protein)
- TIR1 (F-box/RNI-like superfamily protein)

GO term: ubiquitin-like ligase-substrate adaptor activity
The binding activity of a molecule that brings together a ubiquitin-like ligase (including ubiquitin ligase and UFM1 ligase) and its substrate. Usually mediated by F-box BTB/POZ domain proteins.
Identifier: GO:1990756
Synonyms: protein binding, bridging involved in substrate recognition for ubiquitination; ubiquitin ligase substrate adaptor
Parent terms: is a enzyme-substrate adaptor activity
